# Protein Synthesis: Threonine

Organism: Rattus norvegicus
Source: PathWhiz, Enrichment Map gene sets
Note: members projected from human orthologs

Genes (61):
Fau LOC100360522 Rack1 Rpl10 Rpl11 Rpl13 Rpl13a Rpl14 Rpl15 Rpl17 Rpl18 Rpl18a Rpl19 Rpl22 Rpl23 Rpl23a Rpl24 Rpl26 Rpl27 Rpl27a Rpl28 Rpl3 Rpl30 Rpl31 Rpl32
Rpl34 Rpl35 Rpl35a Rpl37 Rpl39 Rpl4 Rpl7 Rpl8l1 Rplp0 Rplp2 Rps10 Rps11 Rps12 Rps14 Rps15a Rps16l1 Rps17l2 Rps18l1 Rps19 Rps2 Rps20l2 Rps21 Rps23 Rps25 Rps26
Rps27 Rps29 Rps3 Rps3a Rps5 Rps6 Rps7 Rps8 Rpsa Tars1 Uba52

Identifier: PW120525
